Non-homologous end-joining
Homo sapiens, miEAA, miRPathDB KEGG mature

microRNAs (3):
hsa-miR-324-3p, hsa-miR-34a-5p, hsa-miR-4448
